Organism: Homo sapiens
Source: Harmonizome dataset GO Biological Process Annotations 2025
Set type: biological process
Association: gene-biological process associations from curated gene annotations
Measurement: association by literature curation

Genes (52):
FUT5 ST3GAL4 ALG2 DAD1 B4GALT5 ST8SIA1 ST8SIA3 C20orf173 TMEM59 FUT4 DDOST ST6GALNAC1 FUT6 ST8SIA2 ST8SIA5 GALNTL5 LARGE1 AQP11 ST3GAL6 ST3GAL5 ST3GAL1 COG7 MGAT4A MGAT4B ALG3
B3GALT2 ST3GAL3 B3GALNT2 FKTN ST8SIA6 NUS1 FUT2 FUT9 ALG1L2 ALG1 GCNT2 B3GALT5 NPC1 FUT3 ARFGEF1 COG3 FUT1 GMPPB ST6GALNAC2 FUT7 SERP1 B3GNT5 POFUT3 ST8SIA4 ST3GAL2
PMM2 GOLGA2

Set: macromolecule glycosylation
The covalent attachment of a glycosyl residue to one or more monomeric units in a polypeptide, polynucleotide, polysaccharide, or other biological macromolecule. (Gene Ontology, GO_0043413)
Link: http://amigo.geneontology.org/amigo/term/GO:0043413
